TG(22:5(4Z,7Z,10Z,13Z,16Z)/16:1(9Z)/22:6(4Z,7Z,10Z,13Z,16Z,19Z))
Homo sapiens, Harmonizome dataset HMDB Metabolites of Enzymes

Link: http://www.hmdb.ca/metabolites/HMDB54979
Set type: metabolite
Association: protein-metabolite associations by manual literature curation
Measurement: association by literature curation

Genes (34):
MOGAT1, MOGAT2, SLC27A1, DGAT2, PNLIPRP1, DGAT1, PNLIPRP2, APOB, LIPC, CES1, APOA5, LIPE, MTTP, CPT2, PNLIP, CETP, LIPA, APOC3, PNPLA3, P4HB, APOA4, PLB1, CPT1B, LIPF, APOA1,
LPL, MGLL, CPT1A, PNPLA4, CEL, CD36, LIPG, APOE, MOGAT3
